Premenstrual Tension
Homo sapiens, Harmonizome dataset DisGeNET Gene-Disease Associations

Link: https://www.disgenet.org/browser/0/1/0/C0376356
Set type: disease
Association: gene-disease associations curated from genetic association studies
Measurement: genetic association by data aggregation from genome-wide association and other genetic association studies

Genes (10):
- SLC16A1 (solute carrier family 16 member 1)
- TNFRSF11B (TNF receptor superfamily member 11b)
- SOX9 (SRY-box transcription factor 9)
- FGF23 (fibroblast growth factor 23)
- CTNNB1 (catenin beta 1)
- MCAT (malonyl-CoA-acyl carrier protein transacylase)
- SATB2 (SATB homeobox 2)
- MCPH1 (microcephalin 1)
- ATP2A1 (ATPase sarcoplasmic/endoplasmic reticulum Ca2+ transporting 1)
- FGFR1 (fibroblast growth factor receptor 1)
